Compound: EGTAZIC ACID
Species: Homo sapiens
Database: Probes & Drugs

Targets (5):
- BLM (BLM RecQ like helicase): biochemical pActivity 4.0
- FBXO3 (F-box protein 3): biochemical pActivity 4.5
- HSD17B10 (hydroxysteroid 17-beta dehydrogenase 10): biochemical pActivity 5.7
- NFO: biochemical pActivity 4.2
- PMP22 (peripheral myelin protein 22): biochemical pActivity 4.02
